Organism: Homo sapiens
Source: ChEA3 tissue library, osteoblast
Content: genes co-expressed with the factor in samples of this tissue

Co-expressed genes (300):
POMP, CISD2, SNRPB2, GPN3, NOL7, TIMM9, POLR2J, GTF2A2, COX16, UBE2E1, ACP1, TBCA, NDUFA6, RP11-572P18.1, DYNLL1, COXFA4, FUNDC1, CDC123, SSBP1, MKKS, PDCL3, SDHAF3, ATP5ME, BLVRA, LYSMD2,
MRPS33, DNAAF10, RPS27A, MCTS1, MRPL47, PSMD7, CYCS, RNF7, PLGRKT, PFDN2, MRPL35, POLR2K, CCDC59, PSMA4, SEC11C, CCDC167, CAMTA1, LRRC75A, APOO, NDUFC2, ATP5PO, BRK1, RPL26L1, CACYBP, TXN,
GON7, MRPL18, NDUFB6, NDUFAF2, PSMA3, CHCHD1, POLR3K, UQCC4, TMEM126A, MRPS28, SEC11A, NDUFA8, ADK, RPS19BP1, GTF2F2, NDUFB2, GGCT, NUDT15, NEDD8, CHCHD4, MRPS17, MRPL40, DBI, CMC2, HINT1,
RPS12, GNG5, ARPC3, RPL22, NOP10, SEC61B, RPL22L1, CWC15, MAIP1, ATOX1, ARL3, TIMM10, PSMA7, POLR2G, SELENOK, MICOS13, NDUFB8, SNRPD3, CMC1, LIAS, ANAPC11, MRPS21, BOLA2, COQ3, NDUFS5,
MTHFS, SNRPD1, MRPL1, BOLA3, PFDN1, MRPL14, BCAS2, ASF1A, SNRPE, PSMD14, NDUFA1, NDUFAF4, TMA16, SDHB, SLC25A33, CIAO2B, RPS28P7, RPL36AL, MRPL51, GCSH, CENPS, LSM10, EEF1E1, TXNDC17, LAMTOR5,
MRPL32, SNRPF, PDCD5, GLRX2, COX17, NDUFA7, DUSP12, TOMM6, C9orf40, RPS24, LENG1, SUMO1, HIGD1A, HSPE1, MRPL13, SMIM30, NDUFS4, BCCIP, AK6, TMEM141, ELOC, TMA7, NDUFS6, UQCR10, SWI5,
RPS21, TRIAP1, MRPL27, RBM34, ATP5PD, TIPIN, ZNF593, TEX30, EIF3M, BLOC1S1, MRPL54, NDUFB4, TOMM5, RANGRF, TXNDC9, SURF2, ATP5PF, PARK7, SMIM10L1, RBX1, MRPL20, PRADC1, ATP5F1E, MRPS18C, DPY30,
SUB1, LLPH, SNF8, ETFA, MIEN1, RWDD1, VCF2, ITGAE, RTRAF, NDUFV2, SNRPG, EDF1, NDUFAB1, SLIRP, SF3B6, KGD4, LSM5, COX7C, MAGOHB, PSMG3, ZCCHC10, C11orf98, RPL23, C8orf88, PXMP2,
MRPL50, CISD3, COX7B, CCDC51, UQCC5, MAGOH, BOLA2B, SEM1, RP11-345J4.5, MRPL33, NAA20, SMDT1, UBL5, COX7A2, COA4, SF3B5, ATP5MJ, ATP5MK, HRAS, ENY2, COA6, PSMB1, RAB5IF, SS18L2, HSBP1,
RPS23, ANP32A, COX6B1, UFC1, POP7, NUDT2, MRPL36, COX14, ZFAND2B, COA8, C12orf57, RPL34, POLB, FKBP3, CIRSR, HNRNPA1L3, ATG3, PSMD9, FABP5, RPP21, NSA2, SOD1, MICOS10, PFDN6, DPM1,
RPS13, COMMD6, RPL30, RPS15A, TIMM8B, RPS20, FRG1, UBA52, COPS9, UXT, PSMC1, C19orf53, C16orf95, RPL39, MED6, UBE2T, NUDT1, THOC7, SWSAP1, MRPS24, ENSA, INTS12, POLR2I, SERF1A, MRPL15,
RPL32, NDUFB3, RP9, HIGD2A, FUOM, CENPW, RPS27, HINT2, LSM3, AC012314.1, AC012314.2, AC012314.3, AC012314.4, AC012314.5, AC012314.6, PSMA2, RPF1, GAR1, MRPL39, ANKRD39, UQCRH, COX6A1, BID, DGUOK, TPRKB

Transcription factor: CREM (cAMP responsive element modulator)
